Focal adhesion kinase 2 (PTK2B)
Therapeutic Target Database, literature-reported target

Gene: PTK2B
Synonyms: Related adhesion focal tyrosine kinase; RAFTK; Protein-tyrosine kinase 2-beta; Proline-rich tyrosine kinase 2; PYK2; FAK2; FADK 2; Cell adhesion kinase beta; Calcium-regulated non-receptor proline-rich tyrosine kinase; Calcium-dependent tyrosine kinase; CAKB; CAK-beta; CADTK
Class: Kinase
EC number: EC 2.7.10.2
Function: Plays a role in the regulation of the humoral immune response, and is required for normal levels of marginal B-cells in the spleen and normal migration of splenic B-cells. Required for normal macrophage polarization and migration towards sites of inflammation. Regulates cytoskeleton rearrangement and cell spreading in T-cells, and contributes to the regulation of T-cell responses. Promotes osteoclastic bone resorption; this requires both PTK2B/PYK2 and SRC. May inhibit differentiation and activity of osteoprogenitor cells. Functions in signaling downstream of integrin and collagen receptors, immune receptors, G-protein coupled receptors (GPCR), cytokine, chemokine and growth factor receptors, and mediates responses to cellular stress. Forms multisubunit signaling complexes with SRC and SRC family members upon activation; this leads to the phosphorylation of additional tyrosine residues, creating binding sites for scaffold proteins, effectors and substrates. Regulates numerous signaling pathways. Promotes activation of phosphatidylinositol 3-kinase and of the AKT1 signaling cascade. Promotes activation of NOS3. Regulates production of the cellular messenger cGMP. Promotes activation of the MAP kinase signaling cascade, including activation of MAPK1/ERK2, MAPK3/ERK1 and MAPK8/JNK1. Promotes activation of Rho family GTPases, such as RHOA and RAC1. Recruits the ubiquitin ligase MDM2 to P53/TP53 in the nucleus, and thereby regulates P53/TP53 activity, P53/TP53 ubiquitination and proteasomal degradation. Acts as a scaffold, binding to both PDPK1 and SRC, thereby allowing SRC to phosphorylate PDPK1 at 'Tyr-9, 'Tyr-373', and 'Tyr-376'. Promotes phosphorylation of NMDA receptors by SRC family members, and thereby contributes to the regulation of NMDA receptor ion channel activity and intracellular Ca(2+) levels. May also regulate potassium ion transport by phosphorylation of potassium channel subunits. Phosphorylates SRC; this increases SRC kinase activity. Phosphorylates ASAP1, NPHP1, KCNA2 and SHC1. Promotes phosphorylation of ASAP2, RHOU and PXN; this requires both SRC and PTK2/PYK2. Non-receptor protein-tyrosine kinase that regulates reorganization of the actin cytoskeleton, cell polarization, cell migration, adhesion, spreading and bone remodeling.

Drugs by highest clinical status
Investigative: aloisine (inhibitor)
